# cytoplasmic translational initiation (GO:0002183)

Organism: Danio rerio
Source: FishEnrichr library GO Biological Process 2018
Set type: genes annotated to a Gene Ontology biological process

Genes (11):
eif3m, eif4bb, eif3a, mcts1, eif2s3, eif4h, eif4ba, denr, eif2d, eif3d, ticrr
